Cebpa (CCAAT/enhancer binding protein alpha)
Mus musculus, RegNetwork

Targets (1630):
Rbpms, Aaas, 4930474M22Rik, mmu-miR-3101-3p, mmu-let-7f-5p, mmu-miR-344g-5p, mmu-miR-698-3p, Nip7, Thap12, Kctd21, Ost4, Maf1, Ilk, Arhgap36, Mir6390, Dipk2a, Zbtb22, Med17, mmu-miR-883a-3p, Gm5643, Spata46, Mir6358, Spaca7, Med7, Mir221,
Mir5108, Niban2, Ppp2r2a, Sirt1, mmu-miR-1224-3p, Atraid, Tgm3, Ipo13, Nhej1, Prr13, Mir195b, 4930593A02Rik, Fam50a, 1600029I14Rik, Me1, Smdt1, Stc1, Acvr1, mmu-miR-222-5p, Igfbp1, Dlg4, Osgin1, LOC319574, mmu-miR-183-5p, Platr7,
Pcdh19, Chaf1b, Gata2, Zfhx4, Gba2, Snora81, Zfp219, mmu-miR-741-3p, Tsc22d3, Mir212, Spink7, Gata3os, mmu-miR-5115, Krt15, Lep, Med21, 5430428K19Rik, Vav3, Rxra, Adipoq, Apol7d, Ppp1r14a, Coxfa4, Hes6, Btbd8,
mmu-miR-466n-5p, Plekhg2, mmu-miR-667-3p, mmu-miR-30e-3p, Gnat2, mmu-miR-3083-3p, Sharpin, Mir223hg, Zfp14, Hoxa11, Ifrd2, mmu-miR-5134-5p, mmu-miR-101b-3p, Gria4, BC024479, mmu-miR-872-3p, Dync1h1, Foxp2, 4833439L19Rik, Unc13d, Camkv, Pten, mmu-miR-190b-3p, Or11q2, Pparg,
mmu-miR-204-3p, Cdkl3, Tmem256, Plxnc1, Mir203, Mir322, Plod3, Syne1, Cyc1, Mir1963, Cmss1, mmu-miR-338-5p, Fbxo22, Ciao2a, mmu-miR-742-5p, Med30, mmu-miR-208b-5p, Galnt16, Rbm47, Hspb9, Mir1892, Sack1e, Ipcef1, Lrrc41, Pcnx3,
Ubr3, Sstr2, mmu-miR-3064-3p, Zfp830, Hmx3, Pip4k2b, Sptbn1, Pak5, Ptprr, Mir207, Dnase1l2, Tomm6, Gm15417, Tbc1d9, Fastkd3, Me3, mmu-miR-3075-3p, Nhlrc1, Ppil6, Prmt2ip, Lamc1, Gm4251, Mir3094, mmu-miR-32-3p, Cavin4,
mmu-miR-5132-3p, Sat2, mmu-miR-335-5p, Hectd4, mmu-miR-466h-5p, Or8i2, Dmac2l, mmu-miR-544-3p, mmu-miR-3084-5p, Cebpb, Pde4b, Med27, Hoxc12, Cbx5, mmu-miR-375-3p, mmu-miR-700-3p, Rasgrp4, Mir6377, Gnl1, Drd3, Macf1, mmu-let-7a-1-3p, mmu-miR-669m-5p, mmu-miR-130a-3p, mmu-let-7d-3p,
Pgp, Mdk, Arhgef6, mmu-miR-708-5p, Tfdp2, mmu-miR-3079-3p, Map3k10, Ghitm, mmu-miR-132-3p, 6720468P15Rik, Daglb, 1700120C14Rik, Helt, Nr1h3, Mir6375, Mir6409, Kpna6, Myc, mmu-miR-5117-5p, Bhlhe40, mmu-miR-5626-5p, Gm10052, Crebl2, Ptprj, Krt10,
Tmem74, mmu-let-7b-5p, Jph2, Nat14, Ptgs2, Rb1, 8030423J24Rik, Tac1, Il12b, Nrip1, Dcaf7, Sytl3, Mir351, mmu-miR-324-3p, Tceal1, Phf11c, Mllt10, Slc6a2, E2f2, mmu-miR-19b-2-5p, Ndufa1, Med31, 6030498E09Rik, Lemd2, Tmem59l,
mmu-miR-138-5p, Or52p1, Them7, Mir6372, Mta2, Baalc, E230016M11Rik, mmu-miR-1b-3p, Pacrg, BC027231, Gja10, Mllt11, Pik3r3, mmu-miR-496a-3p, Mst1r, Mrtfa, Timm8a1, mmu-miR-216a-3p, Btf3l4, Or6n1, Lig1, Ppargc1a, Mir5128, Hoxa10, 4930401O10Rik,
mmu-miR-3092-5p, Epc1, mmu-miR-3096a-3p, Wnt6, C130036L24Rik, Ovca2, Dhrs1, Or4c10b, Grik2, Rasl12, Zbtb38, Col11a2, mmu-miR-221-5p, Cep152, Arid5a, Rrp7a, Mtx1, Mir453, Elavl4, Mir6391, Tmeff1, Tspan32, Or13c7e, mmu-miR-5132-5p, Slc35b2,
Rtl3, Npvf, mmu-miR-5621-5p, Atf3, mmu-miR-28a-5p, LOC629206, Rps26, Mrps27, Prr7, Pxk, Col2a1, mmu-miR-504-3p, Csf3r, Cdkn1a, Med4, Pde2a, Mitf, Prcd, Ddx19b, Asxl3, Slc4a4, Zdhhc22, mmu-miR-365-1-5p, Atp5mc1, Plcb1,
mmu-miR-3076-3p, Tmem33, Mir6389, Tmem127, Csrp2, Mir1224, Slc7a11, Plcb3, Id2, 6430550D23Rik, Vwa7, mmu-miR-294-3p, mmu-miR-295-5p, Mir599, C4b, mmu-miR-3079-5p, Or11h7, Il25, Mir5097, Cdk2, Rims3, Ltbr, Sorbs2, Asxl1, Grsf1,
mmu-miR-543-5p, Hdac3, mmu-miR-150-5p, Slc7a2, Or10j27, Mir5123, mmu-miR-154-3p, Stag2, Vat1l, mmu-miR-1196-3p, Orai2, Mapk14, mmu-miR-195a-5p, mmu-miR-135a-2-3p, Rnd2, mmu-miR-381-3p, mmu-miR-3096a-5p, Selenoh, E2f1, Mir5119, Med18, mmu-miR-29a-3p, Srrd, Arhgap31, Zfx,
mmu-miR-1955-3p, mmu-miR-667-5p, Shprh, mmu-miR-487b-3p, mmu-miR-708-3p, Gskip, Cmtm5, Stim1, Drc5, Mrrf, mmu-miR-30b-5p, Ptges3l, B230319C09Rik, Pus3, Map2k3os, Cdk19, Ccl3, Cdk5rap1, Tmem132c, Lratd2, Filip1l, Tpi1, Ubl4b, mmu-miR-3084-3p, Txndc5,
Or9g4b, Mir3971, mmu-miR-212-3p, mmu-miR-133b-3p, mmu-miR-466h-3p, mmu-miR-760-3p, 4632427E13Rik, mmu-miR-191-3p, Mir219a-1, Cd2bp2, Mir129-1, Chpf, Fbll1, Mrc2, Mir106a, Sec14l2, Mir451b, Mir1956, Sephs1, mmu-miR-325-5p, mmu-miR-21a-3p, Haus2, Ptrh2, Egr3, mmu-miR-222-3p,
Cacnb4, Ssr4, Nbr1, Hcn4, A230070E04Rik, Mcu, Or4c10, Ift70a2, Neurl1a, Serpine1, Trf, Commd3, Myl1, mmu-miR-1b-5p, Mir328, Klhl40, Tas2r135, Hoxc8, Epn3, Gm5095, mmu-miR-503-3p, 4930528P14Rik, Bud13, Celf4, Nubp2,
E2f4, Snord47, mmu-miR-468-5p, Cwf19l2, Pax1dt, Cd14, Ubtf, mmu-miR-598-3p, Mir5112, Txnip, Mir5131, Fzd5, Ptger4, mmu-miR-344g-3p, Wrn, Mir681, Mir1982, Dcn, Xrcc1, Rims1, mmu-miR-377-5p, Pknox2, mmu-miR-679-5p, Mir542, Rad23b,
mmu-miR-325-3p, mmu-miR-598-5p, Adrb3, Dlx3, Pdgfa, Grcc10, Gpr152, Adar, Tdrd6, Hspe1, Mstn, mmu-miR-1186b, mmu-miR-543-3p, mmu-miR-532-3p, Cul7, Cactin, H2ac19, mmu-miR-183-3p, AI414108, mmu-miR-1843a-3p, Relch, mmu-miR-1935, Rasal2, mmu-miR-680, Kif2a,
Hnf4aos, Foxo1, Smim10l2a, Sack1b, Slc39a10, mmu-miR-465c-3p, Adra1d, Ptpn21, Orm1, Rictor, mmu-miR-216a-5p, C9, mmu-miR-466n-3p, Mpp2, Rab3ip, Chchd7, Ywhaq, Bex6, G3bp2, Ppp1r3a, Tbxa2r, Flt1, Zfp609, Or8b4, Mus81,
Orc5, H3f3a, 4931431C16Rik, mmu-miR-28a-3p, Klhl26, Mdm2, Socs5, Dusp13, Mir6352, Ece2, Angptl8, mmu-miR-872-5p, mmu-miR-503-5p, Mir686, Ngfr, Polk, Myh2, mmu-miR-344c-3p, mmu-miR-326-3p, Olig3, Mir718, Nle1, mmu-miR-21a-5p, Lrsam1, Nipal4,
Per2, Dbp, Garre1, mmu-miR-465c-5p, Rasa2, Mir2136, Vars2, mmu-miR-3112-5p, Pim3, Hmgn3, Taar3, Wrnip1, mmu-miR-107-3p, Med14, Ank2, mmu-miR-328-5p, Snora64, mmu-miR-675-3p, Nfil3, Wnt5a, mmu-miR-188-5p, Dlg2, Med16, Lix1l, Snora23,
Kbtbd4, Sin3a, Ring1, Mir191, mmu-miR-3063-5p, B3gnt1, Peg3os, Snord15b, Smarca2, Krt80, Mrpl47, mmu-miR-196a-2-3p, Kcnd3, Prg2, Mir1893, Mir6353, Crls1, Gabarap, Inpp5b, Fhip2a, mmu-miR-223-3p, mmu-miR-470-5p, Rnf214, Zbtb20, mmu-miR-876-3p,
Pfkfb2, mmu-miR-30d-3p, Vasn, Rnf44, Cpa6, Ggcx, Selenot, Tmem145, BC031361, Mir137, Mir5130, Apeh, mmu-miR-133a-5p, Kctd1, mmu-miR-3471, Tgfb1, mmu-miR-683, mmu-miR-675-5p, mmu-miR-154-5p, Lim2, Mylip, mmu-miR-876-5p, mmu-miR-666-3p, Tanc2, Bmpr1b,
Ivns1abp, Rpl12, Mir467a-6, Rps6ka2, Cfb, mmu-miR-470-3p, Mir1950, Jdp2, Hoxb7, mmu-miR-190a-5p, Lpp, Wnt10b, Slc25a12, Adrb2, C2cd5, Rimklb, BC048943, R3hcc1l, Zcchc2, Cyb561d2, mmu-let-7f-1-3p, Slco1b2, Rnf168, Satb1, Per1,
mmu-miR-669h-3p, Gcn1, Glyr1, Calcb, Pdap1, mmu-miR-375-5p, Abca2, Or13c7d, mmu-miR-374c-5p, Slc51b, mmu-miR-377-3p, Manf, Ripply1, Ercc5, Rtn4rl2, Dvl1, mmu-miR-743b-3p, mmu-miR-344b-3p, 1110020A21Rik, Mthfd1l, mmu-miR-188-3p, Kdm3b, Or56a5, mmu-miR-351-5p, 9130015A21Rik,
Wdr24, Lmod2, mmu-miR-450a-2-3p, Abca12, mmu-miR-1306-5p, Chrna7, Tent5a, mmu-miR-3060-3p, Stub1, Cdh24, Elane, Fbxo3, Parva, Nr2f6, Gm1720, mmu-miR-3076-5p, Chmp1b, mmu-miR-293-3p, Nupr1, Nfe2, Cotl1, mmu-miR-1897-3p, 2810405F15Rik, mmu-miR-3094-3p, mmu-miR-5097,
Fbxl20, Snord2, Cblif, 4931440P22Rik, Ip6k2, Phf13, Sox12, 3110021N24Rik, Tfap4, mmu-miR-137-3p, mmu-miR-544-5p, Fut7, Clasp2, mmu-miR-653-5p, Slc18a1, 1700112H15Rik, Met, mmu-miR-193a-3p, Tfap2a, Tmem115, Anks1b, mmu-miR-465b-3p, mmu-miR-3075-5p, mmu-miR-6418-5p, Med23,
Pou5f2, mmu-miR-1982.1-3p, Hoxb8, mmu-miR-871-5p, Vtn, Cbx4, Gm5547, 4930513O06Rik, Kcnq5, Runx1, mmu-miR-344d-1-5p, C030037D09Rik, Tfe3, mmu-miR-1843a-5p, Ppfia3, 4831426I19Rik, Zp3, Acaa2, Abcb6, Kcne5, Irag1, Morc2a, Papss2, mmu-miR-344d-3p, Amelx,
Celsr2, 4933440M02Rik, Rec8, H3c15, 4930483K19Rik, Amigo1, H2ax, Paqr9, mmu-miR-1196-5p, mmu-miR-9-5p, A930024E05Rik, Zc3h12a, Fnip2, mmu-miR-342-5p, Ubc, mmu-miR-32-5p, Mir6244, Ccng2, Mir3470b, Ticam2, Mid1ip1, mmu-miR-138-2-3p, Wasf2, mmu-miR-871-3p, mmu-miR-592-5p,
mmu-miR-224-3p, Krt76, mmu-miR-6537-3p, mmu-miR-6418-3p, mmu-miR-669o-5p, Cnot12, mmu-miR-106a-3p, Coro6, Ttc3, Sppl3, mmu-miR-468-3p, mmu-miR-5627-3p, mmu-miR-20b-5p, Naxd, A930004D18Rik, Cuedc2, Gm20098, mmu-miR-381-5p, Rpl7l1, Foxp4, Rusc1, Eny2, Med19, Cic, mmu-miR-3101-5p,
Slc25a11, Ssh2, mmu-miR-494-5p, mmu-miR-5117-3p, mmu-miR-322-5p, mmu-miR-182-5p, Neto1, Nckap5, Tnfrsf19, Or13c7, mmu-miR-16-5p, Zeb2, mmu-miR-542-5p, Brinp2, mmu-miR-3113-5p, Apba1, mmu-miR-344-5p, 4930480K15Rik, mmu-miR-493-5p, Hepacam, Rab6a, Wdr6, Fbxw7, mmu-miR-1193-5p, mmu-miR-212-5p,
Mtmr11, Ccdc170, Nrbp2, mmu-miR-615-5p, mmu-miR-365-2-5p, Mir496b, Nova2, Arsi, Nuak1, Nptx2, Exd1, mmu-miR-130a-5p, Tnf, mmu-miR-471-5p, Acss2, Adgrf5, Mrpl43, Mir6420, mmu-miR-425-5p, mmu-miR-702-5p, Smg7, mmu-miR-679-3p, Cdk4, Capza2, Mir6374,
mmu-miR-30a-5p, mmu-miR-335-3p, Adgrf2, mmu-miR-495-5p, Zbtb9, Snora20, Mmp11, mmu-miR-497-5p, Krtap1-5, Bend3, Sdk1, P2ry4, Mir196a-2, Spa17, Rhbdl3, Pjvk, BC030500, Fcrl1, mmu-miR-18b-3p, Slc6a14, Nkx2-1, Psmb10, Slc31a1, Nr2f2, Dpys,
Capzb, mmu-miR-3108-5p, Rfx6, Med11, Fes, Ralyl, mmu-miR-743a-5p, Ntn1, Adm, Mir1306, Mad1l1, mmu-miR-1955-5p, Id3, Bag6, Tbc1d24, mmu-miR-295-3p, mmu-miR-495-3p, Gem, Spatc1, Prss43, Ep300, mmu-miR-126-3p, Ccdc77, Htr1a, Pinlyp,
Or52p2, mmu-miR-3063-3p, Slitrk2, Mideas, Dbc1, mmu-miR-106a-5p, mmu-miR-3092-3p, Gnao1, mmu-miR-3108-3p, Mir6541, Maml3, Lypd6b, Or9s13, Cass4, Mir6335, mmu-miR-5615-3p, Osbpl3, Gm10785, Fzd7, Wdr20, 4930564D02Rik, Foxp1, Ccnb2, mmu-miR-374c-3p, mmu-miR-221-3p,
Mir28b, mmu-miR-3107-5p, Foxe3, Taf5l, mmu-miR-3061-5p, Serpinb3a, Ucp1, Mcf2, Actrt2, Foxl2os, Mir694, Pcdh10, Zfp212, mmu-miR-669h-5p, E2f3, Mir1960, Amtn, Arhgef9, Arf4, mmu-miR-219-5p, Phldb1, A230009B12Rik, Gmppb, Sebox, Ciart,
AU019990, Lemd3, Crhr1, Arid5b, Dqx1, Rps27, mmu-miR-344b-5p, Cadm2, Mir132, Setd5, Or10j3, mmu-miR-6537-5p, Kcnc2, Dnaaf19, mmu-miR-320-3p, Cerox1, Cct2, Fabp4, mmu-let-7b-3p, Mir1961, Kcng1, Tal1, Mark1, Cdipt, Eif4a1,
Mir691, mmu-miR-489-3p, mmu-miR-466l-3p, mmu-miR-5621-3p, 8430436N08Rik, Ikzf5, mmu-miR-770-3p, Hoxc5, mmu-miR-666-5p, Ganab, Dnai4, H2al1n, 2310061I04Rik, Dhx58, Synrg, Mir1898, Carf, Fam78a, Flt3, mmu-miR-322-3p, Krt34, Gba1, Inpp4a, Il6, Ap2s1,
Fezf1, Mir1905, Mir466g, Creb5, Lrrc3b, Hint1, Robo1, Lasp1, Gm14169, mmu-miR-293-5p, Pax7, Nrcam, Syt7, Hoxb9, Itsn1, Cadm3, mmu-miR-539-3p, Slc1a2, Mcoln1, F730035M05Rik, Riiad1, mmu-miR-5615-5p, Mir5125, mmu-miR-3112-3p, Synj1,
Or2b11, mmu-miR-1247-5p, mmu-miR-344c-5p, Rxfp4, Nab1, E230029C05Rik, Cdk8, Mir467a-10, Fzd10, Nhs, mmu-miR-1224-5p, Hcar2, mmu-miR-26a-1-3p, Pcsk2, Plpp5, mmu-miR-452-5p, mmu-miR-493-3p, Lhx6, Jade1, Retn, Frmd4a, mmu-miR-294-5p, Zfp956, Cdh11, 4933439C10Rik,
Ccnd2, Foxo4, Cisd3, mmu-miR-133b-5p, mmu-miR-1306-3p, Ppp1r9b, Lpxn, Mir20b, Acadvl, Plin1, Kcnn2, Mir467a-3, mmu-miR-196a-5p, mmu-miR-30d-5p, Or10s1, mmu-miR-149-5p, Rbm4b, Tmem237, Barhl2, mmu-miR-450a-5p, mmu-miR-3110-3p, mmu-miR-3113-3p, Mir6342, Mybpc3, mmu-miR-487b-5p,
9930014A18Rik, Mir804, mmu-miR-96-3p, Bdnf, Mecom, Lrfn5, Larp4b, Rtp1, Edem1, BC056474, Rybp, Skor1, Trib2, Rhbdd3, Trib1, mmu-miR-1965, Gm19303, P2ry10, Mir19b-2, mmu-miR-30c-5p, mmu-miR-190a-3p, Mpg, 4933429K18Rik, Prdx2, Ank,
Med15, Orm2, Pcdh1, Neu1, Clvs1, Tor4a, mmu-miR-466l-5p, mmu-miR-615-3p, Dpp3, Mir6346, Tk2, Pofut4, mmu-miR-743b-5p, S100a3, mmu-miR-107-5p, mmu-miR-204-5p, Olfm3, mmu-miR-1982.2-3p, Rbm4, Ctdspl2, Pcdhgb6, mmu-miR-5627-5p, B230323A14Rik, mmu-miR-883a-5p, mmu-let-7d-5p,
Unc13c, Mir378a, Kera, mmu-miR-30c-2-3p, Med26, 4933405L10Rik, AW549877, Mblac2, mmu-miR-742-3p, Krt12, mmu-miR-342-3p, Mir1928, Vps53, AU023871, Ect2l, Hectd3, Mir18b, BC026585, Nog, Gpr162, Dipk2b, Nfe2l1, mmu-miR-203-3p, mmu-miR-15b-5p, Akr1b7,
mmu-miR-129-5p, Mir707, Zfp28, Rpe, 5730420D15Rik, mmu-miR-190b-5p, Fgl2, Ncoa3, Brms1, Pax6, Usp19, Acsl5, Calr3, Prrt2, Cilp2, B9d2, Mir484, Mir193, mmu-miR-150-3p, Spcs1, 4930533B01Rik, Pim2, Mir6239, Pcdhga4, Nos2,
Polr3gl, Mir327, Ext1, St7, Gpm6a, Drc3, mmu-miR-3107-3p, mmu-miR-148a-3p, Pdgfra, Oaz1-ps, AI197445, mmu-miR-132-5p, N28178, BC037034, Atad2, Mbnl1, Gata4, Zfp277, Ppp1r14c, Itpkb, Zbtb5, Wnt1, mmu-miR-450a-1-3p, Mir1969, Oaz1,
Dsg2, Fcrl6, Saa3, Pcdhga10, Mir3064, 4930567K20Rik, Gnas, Sox5, mmu-miR-486-3p, Gpr83, mmu-miR-700-5p, Cdnf, Jup, Brd4, mmu-miR-365-3p, mmu-miR-344-3p, Rbfox1, Gm16853, Gpc3, Cntrl, Mir466k, mmu-miR-338-3p, Foxb1, Cbln3, Orc4,
Doc2b, mmu-miR-743a-3p, Cdk1, Slc5a3, Or5m12, Eif4e3, mmu-miR-760-5p, Mir6361, Speg, Fiz1, Snora70, mmu-miR-297a-3p, Fras1, mmu-miR-208b-3p, mmu-miR-148a-5p, mmu-miR-489-5p, mmu-miR-5618-3p, Commd9, Rbl1, Kcnc3, mmu-miR-875-3p, Itch, Rpia, Fosl1, Muc15,
mmu-miR-182-3p, Slc2a4, Saxo5, Osbpl10, Mir6415, mmu-miR-3061-3p, Nr4a2, Kcnd3os, mmu-miR-137-5p, mmu-miR-1897-5p, Gm5464, mmu-let-7c-2-3p, Iqcf5, mmu-miR-425-3p, Arrdc5, Cox15, Trib3, N4bp2l1, Glmp, mmu-miR-30e-5p, mmu-miR-450b-5p, mmu-miR-494-3p, Actc1dt, Med13l, Cd44,
mmu-miR-101b-5p, 9130221H12Rik, mmu-miR-5134-3p, mmu-miR-133a-3p, Duox2, Lmo4, Atg9b, mmu-miR-324-5p, Il4, mmu-miR-741-5p, mmu-miR-465b-5p, mmu-miR-5618-5p, Cyb5d1, Gm17066, Pi15, Dsc1, Mir6343, Kis2, Tubb2a, mmu-miR-3082-3p, Hivep2, Plau, Ctdnep1, Myo1d, Nfkbil1,
Lamc3, Gm14204, Mir6368, Gm10619, Actr3, H3c14, Il10, Mir6364, Abca13, Sox8, mmu-miR-770-5p, Afp, mmu-miR-126-5p, Fkbp2, mmu-miR-452-3p, Drgx, mmu-miR-532-5p, Palmd, Tnrc6b, mmu-miR-15b-3p, Per3, Mir721, mmu-miR-3091-3p, mmu-miR-3110-5p, Rsph9,
Nmnat2, Efnb1, Reep3, mmu-miR-653-3p, Tle3, Snora19, A730063M14Rik, Atp2b2, mmu-miR-497-3p, Ccs, Hoxa5, Mir3970, Mir1895, Mir466j, Hmgn2, Pitpnc1, Mir3966, AI413582, Mir425, BC048403, Schip1, Mir759, Fgf4, Cpt1a, Or52k2,
2810403D21Rik, Gas5, Mir709, mmu-miR-669o-3p, Zbbx, Aamp, Arel1, mmu-miR-486-5p, Gmnc, mmu-miR-450b-3p, Lrrtm3, Jakmip2, Trim66, Stc2, Impdh1, Col13a1, Rps2, Runx1t1, Ubr4, Zcchc24, mmu-miR-206-3p, Prrc2c, Mir669i, Ddit3, Med25,
Eri3, Matn4, Ecm1, BC088983, Sec16a, mmu-miR-496a-5p, G0s2, Egr2, AI464131, mmu-miR-5625-5p, mmu-miR-351-3p, mmu-miR-16-2-3p, Cyth2, mmu-miR-384-5p, Errfi1, Rnf220, Irf2bp1, Tsc2, Map4k4, Tmtc2, mmu-miR-219-2-3p, Myf5, mmu-miR-698-5p, Or6ae1, Fsaf1,
Scn2a, Zfp61, mmu-miR-320-5p, mmu-miR-3083-5p, Kifc3, Hoxb2, Fancc, Slc16a7, Mrps6, Ccno, Rhob, Osr1, Mir1899, mmu-miR-18b-5p, mmu-miR-669m-3p, Myh6, mmu-let-7a-2-3p, Magee2, Ptprb, Epgn, mmu-miR-3060-5p, Pde6a, Minpp1, Fads2, Mir5103,
Calr, mmu-miR-96-5p, Mir222, Mir615, Mir6350, Kcnj1, Mir6395, Flii, Zfp668, Lipi, Mir3063, Fastk, Mir6369, St6gal2, mmu-miR-224-5p, Bcl11b, Apbb2, Bricd5, Prl, Osbp, mmu-miR-135a-5p, mmu-miR-129-1-3p, Lurap1l, Snora31, Kif5a,
Bbx, Cers6, Cplane2, Mir3082, Stoml2, mmu-miR-30b-3p, Clcn5, Larp1, Klf4, 2310043L19Rik, Idh3g, Il17c, Ndufaf7, G630071F17Rik, mmu-miR-466g, Tbc1d16, Prkag3, Fam168a, mmu-miR-875-5p, Alb, Gys1, mmu-miR-5626-3p, Apba3, Mir378b, Krt90,
mmu-miR-223-5p, Rassf9, Tinagl1, Tpt1, mmu-miR-206-5p, Usp45, Psmd10, Btg4, Med13, Mir5116, mmu-miR-592-3p, Med1, Pirt, Nosip, Fam50b, Cd68, Agap3, Ctnnbip1, Scgb1a1, Mir503, Mir1949, Grhl2, Foxg1, Kcna1, Serbp1,
Cpeb4, Tnmd, Mir6413, mmu-miR-29a-5p, mmu-miR-5625-3p, Gm10440, 2810408A11Rik, Pygo2, mmu-miR-1193-3p, Thap3, C1ql3, Slc39a14, Stk40, Ranbp1, Klhl2, Calhm6, Rabgap1l, Gm5127, mmu-miR-20b-3p, Syt6, Krt35, Ltb, mmu-miR-328-3p, Gsg1l, Lyset,
Npr3, Obi1, Tcf7l2, Dbhos, Gpbp1l1, Nlgn3, Whr1, Lrrc66, Rps27rt, Tyr, Glis3, Hus1, Tmbim6, mmu-miR-193a-5p, mmu-miR-539-5p, D030045P18Rik, Mrm1, Zfp518a, mmu-miR-326-5p, Tnr, Dab2, mmu-let-7a-5p, Fancb, 1810007C17Rik, Tns2,
mmu-miR-384-3p, Mir5113, Mid2, Fhod1, Iqgap2, Cyb561a3, Ptpn14, Scx, Mir5120, Fam169a, Ube2e2, mmu-miR-297a-5p, Ccdc39, Col6a5, Rbms2, Fbxo6, Get3, Ogt, mmu-miR-195a-3p, Hoxaas3, Foxp3, Mir871, Rptor, Psat1, Trim32,
Zic5, Arpp21, Slc44a3, Cab39, Samd4, Stmn4, Pptc7, Dlx6os1, Cpeb2, Nsmf, BC051628, Ppfia4, Hoxc11, Impa1, mmu-miR-1247-3p, Ltap1, Cavin2, Mir6414, Mir1945, Pitx1, mmu-miR-149-3p, mmu-miR-3082-5p, Fgf11, mmu-miR-3094-5p, H2ac18,
Bmf, Tbxas1, Bysl, Mir6366, Ihh, mmu-miR-344d-2-5p, Krtap3-1, Adat1, Kirrel2, Uckl1, Rcn2, Serpine2, Med12, Lix1, Klhdc10, mmu-miR-471-3p, Slc45a3, Slc10a5, Pgcka1, Ncam2, Teddm2, Mir882, Ankrd17, Zfp385b, AU040320,
Samd8, Tns1, mmu-miR-191-5p, mmu-miR-30a-3p, Gnai2, mmu-miR-702-3p, mmu-miR-1982-5p, Hnrnpa1, Med10, Dlg3, Rbm3os, Fermt2, Cry2, mmu-miR-3064-5p, 4930509E16Rik, Gm1715, Hspa5, mmu-miR-203-5p, Mir698, mmu-miR-219-1-3p, Slc25a34, mmu-miR-542-3p, Timp2, Kctd9, Plxnd1,
mmu-miR-26a-5p, mmu-miR-504-5p, Tnrc18, Syce1l, Ppp3cb
